Influenza A virus (A/duck/England/1/1956(H11N6)): curated Gene Ontology annotations
Source: UniProt-GOA
Evidence codes: ISS sequence or structural similarity

host cell cytoplasm (cellular component, GO:0030430)
- PA (Protein PA-X): located in, ISS

host cell nucleus (cellular component, GO:0042025)
- PA: located in, ISS
